microRNA: hsa-miR-153
Species: Homo sapiens
Database: miRecords validated targets

Validated targets (3):
- BCL2 (BCL2 apoptosis regulator): PMID 19676043
- MCL1 (MCL1 apoptosis regulator, BCL2 family member): PMID 19676043
- FOXO1 (forkhead box O1): PMID 20028871
